Organism: Arabidopsis thaliana
Source: Gene Ontology annotations
Aspect: biological process
Evidence codes: IGI genetic interaction; IMP mutant phenotype

Genes annotated directly (2):
- CRC (Plant-specific transcription factor YABBY family protein): acts upstream of or within, IMP PMID:10225998
- BOP1 (Ankyrin repeat family protein / BTB/POZ domain-containing protein): acts upstream of or within, IGI with BOP2 PMID:18339677

GO term: nectary development
The process whose specific outcome is the progression of the floral nectaries over time, from its formation to the mature structure.
Identifier: GO:0010254
Parent terms: is a developmental process involved in reproduction; is a plant gross anatomical part developmental process; part of flower development
